# medullary zone of lymph gland primary lobe

Organism: Drosophila melanogaster
Source: FlyBase phenotype annotations (phenotypic class, or the anatomical structure affected)

Core region of the primary lobes of the lymph gland, consisting of undifferentiated hemocyte progenitors (prohemocytes). Prohemocytes become restricted to this region at late third instar stage.

Genes whose perturbation gives this phenotype (1):
- asrij (asrij): asrij<9> (third instar larval stage) PMID:22110713

Identifier: FBbt:00100312
Synonyms: medullary zone of anterior lymph gland pair; MZ
Parent terms: is a portion of tissue; part of primary lobe of embryonic/larval lymph gland
